Organism: Homo sapiens
Source: GenCC gene-disease validity submissions

Genes (1):
- THRA: supportive (autosomal dominant, Orphanet) PMID:25670821

Disease: resistance to thyroid hormone due to a mutation in thyroid hormone receptor alpha
Identifier: MONDO:0034216
